Gene list: PUS1
Species: Homo sapiens
Database: Harmonizome dataset Pathway Commons Protein-Protein Interactions
Description: pseudouridylate synthase 1. This gene encodes a pseudouridine synthase that converts uridine to pseudouridine once it has been incorporated into an RNA molecule. The encoded enzyme may play an essential role in tRNA function and in stabilizing the secondary and tertiary structure of many RNAs. A mutation in this gene has been linked to mitochondrial myopathy and sideroblastic anemia. Alternate splicing results in multiple transcript variants.[provided by RefSeq, Sep 2009] (NCBI Entrez Gene Database, 80324)
Link: http://www.ncbi.nlm.nih.gov/gene/80324
Set type: interacting protein
Association: protein-protein associations from low-throughput or high-throughput protein-protein interaction data
Measurement: association by data aggregation

Genes (959):
SUPV3L1, H4C6, TPM1, SNRPD1, G3BP1, ACTC1, PNPLA6, FARP1, NOC3L, CKAP5, MRPL18, SSR4, INPP4B, VDAC1, TFAM, RPL27A, POLR1G, NAP1L1, H1-5, CLTC, GTF2F1, RBM15, EIF4A1, HNRNPA1, COPG1,
RBM3, MRPL11, MRPS16, LUC7L3, LARP4, MRPL4, MARCKS, NELFA, CSDE1, PRDX5, GLDC, LUC7L2, RPL10, PLRG1, EIF3I, DHRS2, VARS2, TUBA1C, HNRNPC, UTP23, DDX42, XRCC6, UBAP2L, CCT6A, EFTUD2,
RPS4X, SUB1, PSMA7, CDC5L, MRPL50, POLR2E, MRPS34, CSNK2B, ATAD3B, IARS1, CFL1, RPS18, PRKAR2A, UHRF1, PSMA5, RTCA, EIF4G1, PPP1R12A, DDOST, HADHB, TKT, HARS1, PRPF31, PKP3, RBM14,
SF3A1, PRPF6, ABT1, SREK1, MRPL24, KRT19, IDH1, GSN, DBT, CTCF, GRSF1, RAB7A, HSD17B10, ARHGEF2, AP2B1, LUC7L, KRT10, UBA52, HMGB1, RCC1, PTRH2, LSM6, PRPF19, MRPS9, HNRNPDL,
ABAT, CDK2AP1, PDK3, EWSR1, NUCLEOLIN, NPM1, MRPL3, ACTN1, FLNB, AIMP2, MRPL15, RPL24, TUBB3, HSP90B1, MTIF2, PRPF3, RPL23, RPS13, DCPH1, PMPCB, MRPL27, ARHGAP1, DKC1, VPS45, ACADVL,
PKM, ANXA2, DRG1, SYNCRIP, SEC23A, CAND1, AGL, POLR1C, XPO5, SRSF3, OAT, GTF3C2, RXRB, EIF3G, EHHADH, EIF3E, MICU1, PRDX4, NELFCD, SUMO2, NCAPD3, RPL19, CSTF3, FARSA, RNMT,
RPS17, NDUFA13, G6PD, PHGDH, ARF1, MALSU1, RAB1A, XRN2, MOV10, HSP90AA1, TJP2, TUBB1, HADHA, GPATCH4, MTREX, MYBBP1A, SRSF1, DDX47, PCK2, MRPS31, NDUFAF3, TUBA1A, TARS2, RBM26, RPS15,
ASCC3, SF3B1, ENO1, TUBA3C, SFPQ, ATP5PD, PUSL1, DNM1L, SLC25A10, STRAP, RPL7, SRSF7, CCT4, MRPL58, SMARCC1, PFN1, MRPS35, SNRPA, HSPA1B, ASPH, ECH1, HUWE1, EIF3H, RPL32, HEXIM1,
METTL1, EXOSC5, JUP, SRP14, PTCD3, MATR3, VCL, RSL1D1, RPL4, GUF1, SNRNP200, STOML2, RPS10, EEF2, RPUSD3, RPS11, GTF3C1, BCLAF1, CDK5, PSMD6, MICU2, USP10, MRPL17, FHOD1, PFDN5,
U2SURP, ECT2, PSMD2, AFG3L2, FUBP3, NAA38, HSP90AB1, MCAT, SLC25A1, MRPL55, PGK1, ARPC2, SF3B5, ABCF1, PGAM5, HSPA8, CNP, TSN, PES1, METTL17, GOT1, U2AF1, PCBP2, CIRBP, MRPS14,
TOP1, RPS16, HSDL2, RACK1, LSM1, FASTKD1, EPB41, PRDX2, SLTM, SRSF9, DDX3X, CAD, EIF2S3, RPL38, PTCD1, ATAD3A, UQCRC1, VPS25, ASF1B, DNAJC9, ESF1, RPS6, POLR1A, MDH2, ATP5F1B,
TRIM28, PABPC1, EZR, GNL3, MRPL39, MAP4, DHX29, DDX6, HPSE, MRPL54, NARS2, GTF3C5, NHERF1, QARS, WDR6, KHSRP, MRPL2, IMP3, TAF15, RBM39, MRPS6, MRPS17, EIF2S1, DDX55, VDAC3,
MRPS5, PKLR, SSBP1, EPB41L1, RARS1, FLAD1, BCAT1, DAGLB, TMEM214, GEMIN5, MRPL37, EIF2S2, SCAF4, CWF19L1, TUBB4B, CHLSN, TIA1, MCU, NME1, TMEM109, CPT1A, ATP2A2, MRPS12, ZFR, LRRC47,
NCBP1, KRT77, PSMD11, GTF2I, H1-2, SARS2, KRT8, DNAJC13, GAPDH, PCCB, DHX16, KPNA2, NSDHL, RUVBL1, NOC4L, COPA, OXA1L, DDRGK1, MRPS18A, NARS1, NOLC1, MRM1, NPEPPS, HDHD5, PHB1,
TSLIG3B, ALDH2, DDX1, GTF3C4, NONO, THNSL1, THUMPD1, CUL3, RBM12, MPHOSPH10, SRSF2, ATP5PB, HEXIM2, BZW1, MRPS25, SRSF4, SLC1A3, UFL1, TIAL1, EEF1B2, IDH2, PRDX6, LDHA, CPSF6, HARS2,
DNAH1, RARS2, NACA, SGPL1, HNRNPM, POLR2I, CAVIN1, NOP14, PRKCI, TRMT2A, NAT10, CCAR1, OTUB1, TUBA1B, TFPI, PGM2, IGF2BP3, POLRMT, IPO7, MRPL41, GRWD1, SOX15, NIPSNAP1, HSPA9, TECR,
DDX27, RPS2, PFKL, PPP1R10, CSE1L, CKAP4, THBS1, FBL, ACAD9, HNRNPA3, U2AF2, RPL26, PTBP1, SLC25A11, LONP1, RBMX, POP1, UGDH, RPP30, FLNA, GTF2B, UQCRC2, HMGB2, DUS3L, IMMT,
PRP4K, SF3B4, GRPEL1, TRAP1, HSPA5, DDX23, AASS, TOX4, ATP5F1C, RBBP4, ECPAS, EIF3A, SUCLA2, HSPH1, TAGLN2, ECI1, PPP1CA, ACTB, ERAL1, THRAP3, MARK2, LAMA5, EEF1A1, NXF1, NGRN,
HEBP2, SRSF5, RPL6, RPS14, H1-10, EIF4E, FUS, NSUN4, RPLP2, SHMT2, SNRPD2, AARS1, LRPPRC, SMU1, SNRPB2, LSM3, MRPL19, RPS28, RBFA, PUM3, PRPF4, KIF2A, SNRNP70, SLC25A13, RPL15,
ACTN4, FASN, MRRF, HNRNPU, DDX18, RPS23, EIF5B, ESYT1, HSPE1, LETM1, TWNK, HSPB1, MCCC2, RPLP1, FAR1, HMGB3, NDUFA9, CAVIN3, NOP9, CCT5, IK, ETFA, POP5, AKAP1, MRPL43,
GADD45GIP1, RCC1L, UBE2L3, XRCC5, GPKOW, CNDP2, ZC3H4, FAM120A, RPS9, MRPL49, PRMT1, MRPL1, ASCC2, PRDX3, DIS3, GPI, POLR3A, MCM5, SND1, TRMT112, HNRNPA0, UTP3, CHCHD1, SF3B2, AGBL1,
TUBA4A, DDX56, SP100, MRPS26, MTG1, GRB7, LARP1, TSLIG3A, PRKDC, MRPL22, RPS15A, HNRNPF, RPS27, MRPL14, AP2M1, DTD1, EIF3M, GLUD1, EMG1, CSNK1A1, YWHAB, ZFP91, SYNE1, FN1, TJP1,
SDAD1, DDX21, MTRES1, TFB1M, MRPL44, SRSF6, CDK2, C1QBP, NSUN2, SFXN1, P4HB, EIF3K, PFKP, TIMM44, BYSL, SRSF11, NOP53, ZNF326, LARP4B, PECR, SNRPD3, KPNB1, RBM27, ISCA1, ILF3,
CNBP, ZRANB2, SLC3A2, RPL21, EIF3L, MTFMT, MRPL32, PARS2, EEF1G, HNRNPLL, SSB, HYOU1, NME4, HNRNPA2B1, RPL36A, ALDH18A1, PPP2R2D, MRPL28, SPTAN1, EIF3F, RPL3, PSMB2, POLDIP2, CPSF1, POLR2C,
NELFB, RPL5, ALDOC, SERBP1, TRMT6, LSM14A, PDIA3, YBX1, MMAB, DDX54, SLC25A6, EML4, DDX5, RPS12, PSMC1, NOC2L, PHB2, IGF2BP1, AGK, ELAVL1, IFI16, PDIA4, CCT8, TARDBP, SMURF2,
DDX50, PNPT1, WDR1, ARRB1, TNPO2, EPRS1, TFB2M, SRPRA, MRPL21, ZNFX1, POLR2A, MRPS27, NOP16, PSMC6, YARS2, TRMT10C, MRPS21, DHX30, SLC25A12, FUBP1, SNRPC, TUBB2A, POP4, GTF2E1, MTDH,
MRPS23, PNO1, RPA1, SIN3A, ZC3H11A, NUDT21, CCT7, HNRNPD, CCDC124, RFC1, FGFBP1, FIP1L1, MOGS, NMT1, DDX17, EEF1A2, PGD, FXR1, ACLY, AARS2, ALYREF, FIS1, MRPL47, SARS1, NDUFS8,
ATP5MG, GARS1, UQCRFS1, DNAJA3, TMED10, AIFM1, ANP32A, PABPN1, IMPDH2, MRPS18B, EIF4B, LYAR, ARPC4, MRPL16, NOB1, KCTD12, SLC25A4, RPS4Y1, OXSR1, ACO2, PUS7, ATP5F1A, PFDN1, RPL26L1, KYNU,
FMR1, SLC27A2, ILF2, VPS29, PBXIP1, RPL36, UBC, LARS1, MCM3, RPLP0, RPS19, HSPD1, DHX38, HNF4A, HNRNPAB, RPP38, CTNND1, MRPL20, SEC22B, PYCR2, EIF4H, SDHA, EIF3B, RPL7A, AHNAK,
APEX1, PRDX1, RPS8, MRPS24, HK1, PSPC1, HDLBP, CLPB, GANAB, TXN, TEFM, RPL23A, RPL31, RAB10, POLR3C, G3BP2, SRPRB, DYNC1H1, TCP1, MRM3, RTRAF, MRPL51, RBM17, MRPS7, FARS2,
POLD1, PEG3, YWHAZ, SNRPE, PYCR3, GTPBP10, CPT2, DDX39B, NELFE, NDUFS1, NIF3L1, ZC3H15, ATP5F1D, PIP4K2A, YME1L1, MTHFD1, MRPL46, MAGT1, TSR1, MRPL9, COQ8A, OPA1, RPS24, DDX28, PRORP,
FEN1, CDC42, NUMA1, MARS1, NME2, MRPS15, DLD, RPL17, BMS1, RPL18, TMX1, MRPL13, TRMT61A, MRPL48, POLR2B, TUFM, HP1BP3, MRPS11, SLIRP, DHX15, SPATS2L, RAN, PRXL2A, ATIC, USP7,
LSM7, EXOSC4, USP39, RPL22, EEF1E1, CDC73, EIF3C, MED14, RPN1, FKBP1A, TRUB2, EXOSC6, MRPS22, AP2A1, MAP4K4, EIF4G3, RPS3, PHF5A, ALDH1B1, HACD3, ZC3HAV1, ASNS, ADD3, NOM1, GTPBP1,
LSM2, ABCB7, CAPRIN1, SLC25A18, NDUFV1, DARS1, RPL27, PLK1, ACTR3, KHDRBS1, HNRNPL, MYH9, PRPF8, RAP2C, TUBB, MPO, AKAP8, ALDH1L2, DAP3, ACOT9, RPL8, SNU13, RBM19, KARS1, HSD17B4,
MRPL40, RASAL3, RPL37, CLIC1, IQGAP1, CPSF7, RPUSD4, CLPX, MRPS10, DDX46, DHX9, PUF60, RBM42, ME2, AIMP1, DPY30, NOP56, RPS25, RPS26, PLOD1, CLTCL1, NDUFS3, VCP, MTPAP, MYH10,
SRP9, PLCB3, PMPCA, RPS7, IDE, DAZAP1, ERLIN2, PTBP3, TRIM25, YWHAE, COX4I1, SF3A3, CTTN, PRRC2C, RPS29, NDUFS2, CPSF2, HNRNPR, TPI1, KRT18, PYGB, CTSD, MRPL10, RBM10, NRDC,
HS2ST1, TMLHE, FERMT2, HNRNPH1, CS, ZNF787, ESYT2, LRRC59, ANP32B, RPS3A, EIF3D, SLC25A3, PEG10, CCDC86, RPSA, ZCCHC3, UTP14A, TIMM21, HNRNPUL2, RTCB, AP3D1, PLCD3, NOA1, MRPS2, YBX3,
GNL2, HKDC1, H1-1, API5, HNRNPK, CCT3, CCT2, FASTKD2, ACAA1, IGF2BP2, GTPBP4, ALDOA, RPL35, POLR3D, RRS1, RRP12, SRRT, MMUT, DBR1, H3-3A, P3H1, MRPS28, SART1, EEF1D, PCBP1,
SNRPA1, SF3B3, BCAS2, ASF1A, MRPS30, MRPL12, SLC25A5, DHCR24, DSP
